# Lymph node - cervical

Organism: Rattus norvegicus
Source: miEAA, Published expressed tissue mature

microRNAs (263):
rno-let-7a-1-3p, rno-let-7a-5p, rno-let-7b, rno-let-7b-3p, rno-let-7c-5p, rno-let-7d, rno-let-7d-3p, rno-let-7e, rno-let-7f-5p, rno-let-7i, rno-miR-1-5p, rno-miR-100-5p, rno-miR-101a-3p, rno-miR-101b-3p, rno-miR-103-3p, rno-miR-106b-5p, rno-miR-107-3p, rno-miR-10a-5p, rno-miR-10b-3p, rno-miR-10b-5p, rno-miR-1188-3p, rno-miR-1224, rno-miR-1249, rno-miR-125a-3p, rno-miR-125a-5p,
rno-miR-125b-5p, rno-miR-126a-3p, rno-miR-126a-5p, rno-miR-127-3p, rno-miR-128-3p, rno-miR-129-1-3p, rno-miR-129-2-3p, rno-miR-130a-3p, rno-miR-130b-3p, rno-miR-130b-5p, rno-miR-132-3p, rno-miR-133b-3p, rno-miR-135a-5p, rno-miR-135b-5p, rno-miR-136-3p, rno-miR-136-5p, rno-miR-138-5p, rno-miR-139-3p, rno-miR-139-5p, rno-miR-140-3p, rno-miR-140-5p, rno-miR-141-3p, rno-miR-142-3p, rno-miR-142-5p, rno-miR-143-3p,
rno-miR-145-5p, rno-miR-146a-5p, rno-miR-146b-5p, rno-miR-148b-3p, rno-miR-150-3p, rno-miR-150-5p, rno-miR-151-5p, rno-miR-152-3p, rno-miR-154-5p, rno-miR-15b-3p, rno-miR-15b-5p, rno-miR-16-5p, rno-miR-17-1-3p, rno-miR-17-5p, rno-miR-181a-1-3p, rno-miR-181a-5p, rno-miR-181b-5p, rno-miR-181c-5p, rno-miR-181d-5p, rno-miR-183-5p, rno-miR-184, rno-miR-185-5p, rno-miR-186-5p, rno-miR-188-3p, rno-miR-188-5p,
rno-miR-18a-5p, rno-miR-190a-5p, rno-miR-191a-3p, rno-miR-191a-5p, rno-miR-192-5p, rno-miR-193a-3p, rno-miR-194-5p, rno-miR-1949, rno-miR-195-5p, rno-miR-196a-5p, rno-miR-196b-5p, rno-miR-196c-5p, rno-miR-199a-3p, rno-miR-199a-5p, rno-miR-19a-3p, rno-miR-19b-1-5p, rno-miR-19b-3p, rno-miR-200a-3p, rno-miR-200b-3p, rno-miR-200c-3p, rno-miR-202-3p, rno-miR-203a-3p, rno-miR-204-5p, rno-miR-205, rno-miR-208a-5p,
rno-miR-20a-3p, rno-miR-20a-5p, rno-miR-20b-5p, rno-miR-21-3p, rno-miR-21-5p, rno-miR-210-3p, rno-miR-211-3p, rno-miR-211-5p, rno-miR-212-3p, rno-miR-214-3p, rno-miR-218a-5p, rno-miR-219a-5p, rno-miR-22-3p, rno-miR-22-5p, rno-miR-221-3p, rno-miR-222-3p, rno-miR-223-3p, rno-miR-224-5p, rno-miR-23a-3p, rno-miR-23b-3p, rno-miR-24-2-5p, rno-miR-24-3p, rno-miR-25-3p, rno-miR-26a-5p, rno-miR-26b-3p,
rno-miR-26b-5p, rno-miR-27a-3p, rno-miR-27b-3p, rno-miR-28-5p, rno-miR-290, rno-miR-296-5p, rno-miR-298-5p, rno-miR-2985, rno-miR-299a-5p, rno-miR-29a-3p, rno-miR-29a-5p, rno-miR-29b-3p, rno-miR-29c-3p, rno-miR-29c-5p, rno-miR-301a-3p, rno-miR-301b-3p, rno-miR-3085, rno-miR-30a-3p, rno-miR-30a-5p, rno-miR-30b-3p, rno-miR-30b-5p, rno-miR-30c-1-3p, rno-miR-30c-2-3p, rno-miR-30c-5p, rno-miR-30d-3p,
rno-miR-30d-5p, rno-miR-30e-3p, rno-miR-30e-5p, rno-miR-32-5p, rno-miR-320-3p, rno-miR-322-5p, rno-miR-324-3p, rno-miR-324-5p, rno-miR-326-3p, rno-miR-327, rno-miR-328a-3p, rno-miR-328a-5p, rno-miR-329-3p, rno-miR-33-3p, rno-miR-33-5p, rno-miR-331-3p, rno-miR-331-5p, rno-miR-335, rno-miR-337-3p, rno-miR-338-3p, rno-miR-340-3p, rno-miR-340-5p, rno-miR-342-3p, rno-miR-342-5p, rno-miR-345-3p,
rno-miR-345-5p, rno-miR-347, rno-miR-34a-5p, rno-miR-34b-5p, rno-miR-34c-5p, rno-miR-350, rno-miR-351-3p, rno-miR-352, rno-miR-3544, rno-miR-3547, rno-miR-3549, rno-miR-3558-3p, rno-miR-3559-5p, rno-miR-3562, rno-miR-3573-3p, rno-miR-3580-3p, rno-miR-3584-5p, rno-miR-3588, rno-miR-3593-3p, rno-miR-3593-5p, rno-miR-361-3p, rno-miR-361-5p, rno-miR-362-3p, rno-miR-362-5p, rno-miR-363-3p,
rno-miR-365-3p, rno-miR-369-5p, rno-miR-374-5p, rno-miR-375-3p, rno-miR-376b-5p, rno-miR-378a-3p, rno-miR-378a-5p, rno-miR-409a-3p, rno-miR-421-3p, rno-miR-423-5p, rno-miR-425-5p, rno-miR-429, rno-miR-434-3p, rno-miR-449a-5p, rno-miR-450a-5p, rno-miR-451-5p, rno-miR-455-3p, rno-miR-455-5p, rno-miR-466b-2-3p, rno-miR-466b-3p, rno-miR-466b-5p, rno-miR-483-3p, rno-miR-483-5p, rno-miR-484, rno-miR-494-3p,
rno-miR-497-5p, rno-miR-499-5p, rno-miR-500-3p, rno-miR-505-3p, rno-miR-505-5p, rno-miR-511-3p, rno-miR-532-3p, rno-miR-532-5p, rno-miR-539-5p, rno-miR-542-3p, rno-miR-542-5p, rno-miR-582-3p, rno-miR-582-5p, rno-miR-652-3p, rno-miR-652-5p, rno-miR-664-3p, rno-miR-667-3p, rno-miR-672-5p, rno-miR-674-3p, rno-miR-702-3p, rno-miR-760-3p, rno-miR-7a-1-3p, rno-miR-7a-5p, rno-miR-7b, rno-miR-872-3p,
rno-miR-872-5p, rno-miR-874-3p, rno-miR-877, rno-miR-92a-3p, rno-miR-92b-3p, rno-miR-93-5p, rno-miR-96-5p, rno-miR-98-5p, rno-miR-99a-3p, rno-miR-99a-5p, rno-miR-99b-3p, rno-miR-99b-5p, rno-miR-9a-5p
